Pancreas_Akada05_27genes
Homo sapiens, GeneSigDB

Table 1. Genes relatively overexpressed in gemcitabine-sensitive pancreatic cancer cell lines

Tissue: Pancreas
Study organism: Human
Platform: Custom cDNA Array
Source paper: PMID 15837765, Table11

Genes (24):
BNIP3, CDA, CDC42EP1, CHAF1B, CREM, DHCR7, DNM1, EBP, HLTF, IGFBP7, LMNB1, MPDZ, P2RX4, PAICS, PCCB, PXN, RBMS2, RDX, RGS2, SERPINF2, SGCE, SLC25A1, TCN2, TNNI3
